Organism: Drosophila melanogaster
Source: Alliance of Genome Resources disease annotations
Evidence codes: IEA electronic annotation

Associated genes (1):
- mor (moira): implicated via orthology, IEA based on SMARCC2 (Hsa)

Disease: Coffin-Siris syndrome 8
A Coffin-Siris syndrome characterized by variable degrees of impaired intellectual development including speech impairment, hypotonia, feeding difficulties, and behavioral abnormalities and variable occurence of other dysmophic features that has material basis in heterozygous mutation in the SMARCC2 gene on chromosome 12q13.
Identifier: DOID:0112367
Synonyms: CSS8; SMARCC2-RELATED BAFOPATHY; SMARCC2-RELATED CONDITION
Parent terms: is a Coffin-Siris syndrome
